Organism: Canis lupus familiaris
Source: Gene Ontology annotations
Aspect: biological process
Evidence codes: IEA electronic annotation

Genes annotated directly (2):
- ABCB4 (ATP binding cassette subfamily B member 4): involved in, IEA
- PRELID1 (PRELI domain containing 1): involved in, IEA

Further genes annotated to more specific terms (3):
APOA1, APOE, FASLG

GO term: positive regulation of phospholipid transport
Any process that activates or increases the frequency, rate or extent of phospholipid transport.
Identifier: GO:2001140
Parent terms: is a positive regulation of lipid transport; is a regulation of phospholipid transport
Regulates: positively regulates phospholipid transport
Child terms with annotated genes: positive regulation of phospholipid translocation (2); positive regulation of phospholipid efflux (2)
